Organism: Homo sapiens
Source: Rat Genome Database disease ontology annotations
Evidence codes: ISO sequence orthology

Genes annotated directly (1):
- STING1 (stimulator of interferon response cGAMP interactor 1): severity, ISO PMID:31141689

Disease: Silicotuberculosis
Pulmonary or extrapulmonary infection caused by MYCOBACTERIUM TUBERCULOSIS or nontuberculous mycobacteria in a patient with silicosis.
Identifier: DOID:9002087
Synonyms: silicotuberculoses
Parent terms: is a silicosis; is a pulmonary tuberculosis
